Hyperopia
Homo sapiens, Harmonizome dataset DisGeNET Gene-Phenotype Associations

Link: https://www.disgenet.org/browser/0/1/0/C0020490
Set type: phenotype
Association: gene-phenotype associations curated from genetic association studies
Measurement: genetic association by data aggregation from genome-wide association and other genetic association studies

Genes (45):
USH1G, TMEM98, HARS1, SKI, SMAD4, MYO7A, BAZ1B, IFT43, GABRD, CDH23, FGF3, RFC2, PCYT1A, CLRN1, LCA5, TGM5, GJA1, USH1C, WDR19, KCNAB2, CRB1, CSTA, CIB2, PRSS56, RAI1,
CLIP2, MYRF, AUTS2, ARSG, MFRP, GTF2IRD1, ELN, RERE, CEP78, IFT52, TUBB4B, GTF2I, RPGRIP1, OGT, WDR35, LIMK1, IFT122, PRDM16, PCDH15, TBL2
